ZKSCAN7 (zinc finger with KRAB and SCAN domains 7)
Homo sapiens, ChEA3 tissue library, fibroblast

Content: genes co-expressed with the factor in samples of this tissue

Co-expressed genes (300):
RP11-307A17.2, SYNE4, PDCL, CYP2B7P, APOC1P1, SIDT1, LRIG2, MTCO1P17, DEPDC4, MYO1F, ZNF826P, IGHVII-30-43, HYAL4, ZKSCAN3, RP11-454F8.2, CA6, CEACAM22P, PTPN7, CTB-134H23.3, ZNF157, UBE2Q2P2, THAP6, LY9, SACK1F, PCDHGA8,
SLC51A, TCF23, PPARGC1B, IARS2P1, ANKLE1, TMEM105, SPATA6L, TRA2A, FAM227A, SLC30A2, PRRG4, STMND1, ANKRD36C, MKRN9P, IKZF3, PRSS40A, AGXT, C2orf81, DCDC1, DUOX1, LRMDA, FUT6, RP11-175P13.3, SLC52A3, ABHD1,
TNFSF14, LILRB1, FAM9B, ANKRD36, NLRP12, DNAAF6, ZNF677, RTBDN, FAM186A, A2ML1, RP1L1, RPL36AP15, PBOV1, KCNC2, NYAP2, CARF, AL645728.1, BNIP3P37, ZNF766, STRC, ZNF286A, CLLU1, GALR1, CFAP221, RP11-463O9.1,
TMPRSS2, ZNF814, CLEC7A, SEC14L4, TERB1, SRGAP3, RP11-809N15.3, AC010287.1, CFAP97D1, CAGE1, DRAXIN, POTEH, TM2D1, DIRAS2, YWHAQP5, ARHGAP8, CHP1, INGX, TNFRSF9, ZSCAN2, SH2D6, ACER1, VAV1, BNIP3P28, PDE6A,
MZB1, TSGA13, RASL10B, AMD1P4, LILRA6, TBL1XR1, SFTPB, ANKRD30BP2, FLACC1, ZNF662, MDS2, GGT6, ZNF169, ZNG1F, SLC22A25, TASL, RSPH10B2, ANXA13, C6orf163, EIF3EP2, SNX29P2, RP11-231P20.2, AGBL4, CCDC158, CIROZ,
AL353898.1, AL354828.2, FMO5, ESR2, SOX7, RP11-74M13.4, SPN, PRR19, GP6, ZNF486, ACSM2A, PYGM, CSNK1A1, TSPYL1, ZNF674, RINL, AC004824.1, AC004824.2, FCRL2, TPK1, CATSPERB, SENP7, RP11-572P18.1, AC004076.7, RP11-139E19.2,
RP11-95I19.1, CTD-2547L16.3, PCDHGB9P, MDM4, SHISAL2A, PNPLA1, UBE2Q2P8, ATCAY, MRPL57P3, TBC1D24, MAP4K1, CFAP69, ARHGAP15, AP002962.1, ATP1A4, RSPH10B, CTC-281F24.3, RP1-217P22.2, RP11-313I2.6, KIF6, UGT2A1, SCAI, CYP20A1, PRDM5, RP11-583F2.1,
CD300LG, GPR82, NOS2P3, SUGT1, EYS, PTCHD1, DGKB, TRPV3, PINLYP, WBP2NL, SLIRP-OT1, BRDT, FAM221A, KCNE1, B3GAT1, AHI1, FER1L5, TRPM6, ARHGDIG, N4BP2L1, DNAAF1, RARS2, PDS5B, ARL11, SLC13A5,
ADGRG2, CAPZA1, NOS1, N4BP2L2, CTAGE15, HAMP, AC156455.2, SNRPGP15, ZNF396, AL365202.1, RBMS3, CRTAM, ZNF737, FAM161A, LINC02898, ZNF141, ANKRD45, VMAC, RENBP, ATP6V0D2, MTCO3P8, IYD, MPC1L, GPR141, NFAM1,
CNTNAP3B, RP11-536C10.3, FAM47E, MIER1, SLC4A5, C4BPB, MRPS17P1, AC005086.2, WDR17, CFAP107, SCML4, DMBT1L1, ZNF506, SLFN12L, CYP46A1, SMIM11B, ALDH6A1, FCAR, PLEKHD1, XKR5, GMFG, PCDH11X, OPRD1, VWA5B1, SNRPGP4,
DHODH, TMEM91, PSMD10P2, AC110926.4, MTCO2P17, ZNF417, RP11-515E23.1, ARID5B, ZNG1A, CASP10, AC090154.1, EPB41L4A, ZNF583, PTBP2, CD300LD, KLC3, CTB-159G17.3, CASP2, ZNF568, MEFV, IL23R, FRRS1L, NSRP1P1, CDH17, RP11-624J6.2,
DBIL5P2, RP11-290L7.5, LRRC57, AC131263.1, SERPINA10, PTEN, COL28A1, UNC13C, RP5-1000K24.2, RASSF6, DPYSL2, RAP2B, ATRX, CPAMD8, PLA2G4E, ZNF620, MAGEB10, TRAPPC3L, LINC03042, KLRC1, AL353662.1, IGHVII-20-3, EYA3, MTPAP, RGPD5
